Organism: Homo sapiens
Source: Harmonizome dataset DisGeNET Gene-Phenotype Associations
Set type: phenotype
Association: gene-phenotype associations curated from genetic association studies
Measurement: genetic association by data aggregation from genome-wide association and other genetic association studies

Genes (114):
MITF, BAP1, SLC16A2, DRD1, HPRT1, FBXO7, SQSTM1, ATXN1, WDR45, ATXN7, NOTCH3, PANK2, LY6E, GNB1, SLC6A3, RFC2, MMACHC, XPA, DDB2, MAPT, CDK4, TMEM240, PLP1, MAOA, NUS1,
TMEM106B, GCDH, CTSF, RGS2, OPA3, HTR2A, ACTL6B, NDUFS7, UQCRQ, ALG13, PRL, COMT, CTC1, LIPT1, GH1, SPG21, RARS1, ATXN2, CDKN2A, TBL2, TARDBP, MICU1, TERF2IP, ATXN3, NAGA,
CYP2D6, SERAC1, PRDX1, VCP, CLN6, FOSB, XPC, BAZ1B, ERCC5, CLIP2, PPIG, ERCC4, PRNP, PSEN1, POT1, TBK1, MGMT, SERPINI1, ERCC2, NDUFAF5, LYST, TREM2, NDUFA1, CP, ELN,
TSHZ1, NEFH, CYP4F3, MAOB, TREX1, DRD3, ZFYVE26, HTRA1, NEFL, DEAF1, TBC1D24, TERT, GTF2IRD1, ETHE1, L2HGDH, CDKN2B, APOE, CHMP2B, TNF, ALB, GBE1, CLPB, ERCC3, ACD, DCAF17,
GRN, ATP7B, LIMK1, DRD2, MC1R, C9orf72, NEFM, ATXN10, CYP27A1, GTF2I, BOLA3, ACE, INA, IGF1

Set: Extrapyramidal Sign
Link: https://www.disgenet.org/browser/0/1/0/C0234133
